# tissuetype

Organism: Homo sapiens
Source: Harmonizome dataset GeneRIF Biological Term Annotations
Set type: biological term
Association: gene-biological term associations from literature-supported statements describing functions of genes
Measurement: association by literature curation

Genes (33):
- TGM2 (transglutaminase 2)
- OSM (oncostatin M)
- SERPINF2 (serpin family F member 2)
- BDNF (brain derived neurotrophic factor)
- VWF (von Willebrand factor)
- PDGFC (platelet derived growth factor C)
- CXCL8 (C-X-C motif chemokine ligand 8)
- SERPINB2 (serpin family B member 2)
- HSPA5 (heat shock protein family A (Hsp70) member 5)
- PLG (plasminogen)
- VDAC1 (voltage dependent anion channel 1)
- EPO (erythropoietin)
- HABP2 (hyaluronan binding protein 2)
- EDN1 (endothelin 1)
- LRP1 (LDL receptor related protein 1)
- PLAU (plasminogen activator, urokinase)
- PLA2G7 (phospholipase A2 group VII)
- PLD1 (phospholipase D1)
- SERPINE1 (serpin family E member 1)
- BEST2 (bestrophin 2)
- SLC25A4 (solute carrier family 25 member 4)
- PLAUR (plasminogen activator, urokinase receptor)
- CPB2 (carboxypeptidase B2)
- PLAT (plasminogen activator, tissue type)
- MMP9 (matrix metallopeptidase 9)
- IL6 (interleukin 6)
- GRIN1 (glutamate ionotropic receptor NMDA type subunit 1)
- BEST1 (bestrophin 1)
- MAG (myelin associated glycoprotein)
- ANXA2 (annexin A2)
- SERPINI1 (serpin family I member 1)
- MIR21 (microRNA 21)
- KLK1 (kallikrein 1)
